Organism: Rattus norvegicus
Source: Alliance of Genome Resources disease annotations
Evidence codes: IEA electronic annotation

Associated genes (1):
- Hpd (4-hydroxyphenylpyruvate dioxygenase): implicated via orthology, IEA based on HPD (Hsa)

Disease: hawkinsinuria
An amino acid metabolic disorder characterized by a defect in tyrosine metabolism with transient metabolic acidosis and tyrosinemia that improves with a phenylalanine and tyrosine restricted diet and presence of the hawksin metabolite in the urine throughout life that has material basis in heterozygous mutation in HPD on chromosome 12q24.31.
Identifier: DOID:0111362
Synonyms: 4-alpha-hydroxyphenylpyruvate hydroxylase deficiency; 4-HPPD deficiency; 4-hydroxyphenylpyruvic acid dioxygenase deficiency
Parent terms: is a autosomal dominant disease; is a tyrosinemia
